Organism: Dictyostelium discoideum
Source: Gene Ontology annotations
Aspect: molecular function
Evidence codes: IBA biological aspect of ancestor; IEA electronic annotation

Genes annotated directly (1):
- DDB_G0269864 (hypothetical protein): enables, IEA; IBA

GO term: small conductance calcium-activated potassium channel activity
Enables the transmembrane transfer of potassium by a channel with a unit conductance of 2 to 20 picoSiemens that opens in response to stimulus by internal calcium ions. Small conductance calcium-activated potassium channels are more sensitive to calcium than are large conductance calcium-activated potassium channels. Transport by a channel involves catalysis of facilitated diffusion of a solute (by an energy-independent process) involving passage through a transmembrane aqueous pore or channel, without evidence for a carrier-mediated mechanism.
Identifier: GO:0016286
Synonyms: SK calcium-activated potassium channel activity; SK KCa channels; small conductance KCa channels
Parent terms: is a calcium-activated potassium channel activity
